Relations of Homo sapiens CHPT1 in curated interaction databases, through Pathway Commons

CHPT1 interacts with ALG9 (BioGRID) [PMID 35271311]; APLNR (IntAct/BioGRID) [PMID 28514442]; AVPR2 (BioGRID) [PMID 33961781]; BPGM (BioGRID) [PMID 35271311]; BSCL2 (IntAct/BioGRID) [PMID 26186194, 28514442, 33961781]; C5AR1 (BioGRID) [PMID 33961781]; CCNF (BioGRID) [PMID 36114006]; CCR6 (BioGRID) [PMID 33961781]; CD1B (IntAct/BioGRID) [PMID 26186194, 28514442]; CD70 (IntAct/BioGRID) [PMID 28514442, 33961781]; CDH13 (IntAct/BioGRID) [PMID 28514442, 33961781]; CFTR (IntAct) [PMID 26618866]; CLEC2D (IntAct/BioGRID) [PMID 28514442, 33961781]; CMTM5 (BioGRID) [PMID 33961781]; DGCR2 (BioGRID) [PMID 33961781]; DRD2 (IntAct/BioGRID) [PMID 28298427]; ELAVL1 (BioGRID) [PMID 19322201]; ENTREP1 (IntAct/BioGRID) [PMID 26186194, 28514442, 33961781]; ERGIC3 (IntAct/BioGRID) [PMID 26186194, 28514442, 33961781]; FPR2 (IntAct/BioGRID) [PMID 28514442, 33961781]; GCGR (BioGRID) [PMID 33961781]; GINM1 (IntAct/BioGRID) [PMID 26186194, 28514442]; GPR12 (BioGRID) [PMID 33961781]; GPR17 (BioGRID) [PMID 33961781]; GPR182 (BioGRID) [PMID 33961781].
CHPT1 interacts with GPR52 (IntAct/BioGRID) [PMID 26186194, 28514442]; HTR2B (IntAct/BioGRID) [PMID 28298427]; KIR2DL4 (BioGRID) [PMID 33961781]; KLK11 (IntAct/BioGRID) [PMID 26186194, 28514442, 33961781]; KLRC1 (BioGRID) [PMID 33961781]; LAMP3 (BioGRID) [PMID 34079125]; LRRC8B (IntAct/BioGRID) [PMID 28514442, 33961781]; LTB4R2 (IntAct/BioGRID) [PMID 28298427]; MEP1B (IntAct) [PMID 27180358]; MICB (BioGRID) [PMID 33961781]; NMUR2 (IntAct/BioGRID) [PMID 28514442, 33961781]; OCRL (IntAct) [PMID 25107275]; OPALIN (BioGRID) [PMID 33961781]; OPRL1 (BioGRID) [PMID 33961781]; OPRM1 (IntAct/BioGRID) [PMID 28514442]; ORAI1 (BioGRID) [PMID 33961781]; PDCD1 (IntAct/BioGRID) [PMID 28514442, 33961781]; PGAM1 (BioGRID) [PMID 35271311]; RAB2A (BioGRID) [PMID 34079125]; RXFP1 (BioGRID) [PMID 33961781]; RXYLT1 (IntAct/BioGRID) [PMID 28514442, 33961781]; SLAMF1 (BioGRID) [PMID 26186194]; SLC15A1 (IntAct/BioGRID) [PMID 28514442]; SLC1A1 (IntAct/BioGRID) [PMID 28514442, 33961781]; SLC22A2 (BioGRID) [PMID 33961781].
CHPT1 interacts with SLC22A6 (IntAct/BioGRID) [PMID 28514442]; SLC22A9 (IntAct/BioGRID) [PMID 28514442, 33961781]; SLC39A5 (IntAct/BioGRID) [PMID 28514442, 33961781]; SLC5A6 (BioGRID) [PMID 33961781]; SLC5A8 (IntAct/BioGRID) [PMID 28514442]; SPPL2B (IntAct/BioGRID) [PMID 28514442]; TCTN3 (IntAct/BioGRID) [PMID 26638075]; TGOLN2 (BioGRID) [PMID 35696571]; TIPARP (BioGRID) [PMID 35439318]; TLCD4 (IntAct/BioGRID) [PMID 32296183]; TMEM171 (IntAct/BioGRID) [PMID 26186194, 28514442]; TMEM59 (BioGRID) [PMID 33961781]; TP53 (BioGRID) [PMID 32807901]; TSPAN15 (BioGRID) [PMID 33961781]; TTYH1 (BioGRID) [PMID 33961781]; VASN (IntAct/BioGRID) [PMID 28514442].